Organism: Caenorhabditis elegans
Source: Alliance of Genome Resources disease annotations
Evidence codes: IEA electronic annotation

Associated genes (1):
- ZK1010.2 (DUF155 domain-containing protein): implicated via orthology, IEA based on RMND1 (Hsa)

Disease: combined oxidative phosphorylation deficiency 11
A combined oxidative phosphorylation deficiency characterized by neonatal hypotonia, lactic acidosis, death in infancy and in some cases respiratory insufficiency, foot deformities, or seizures that has material basis in homozygous or compound heterozygous mutation in the RMND1 gene on chromosome 6q25.1.
Identifier: DOID:0111481
Synonyms: combined oxidative phosphorylation defect type 11; COXPD11; infantile encephaloneuromyopathy, due to mitochondrial translation defect
Parent terms: is a autosomal recessive disease; is a combined oxidative phosphorylation deficiency
